ATM (ATM serine/threonine kinase)
Homo sapiens, KEA3, Cheng.KSIN library

Content: kinase-substrate interactions compiled by Cheng and colleagues

Substrates (83):
UBR5, RNF40, TP63, TP53, RNF20, FBXO31, MED1, PPP1R2, CHEK1, SMC1A, CCDC6, CHEK2, SMC3, USP15, NBN, DYRK2, CREB1, MEN1, USP34, NHEJ1, RPA2, NUSAP1, FANCI, TERF1, NFAT5,
VCP, MCM3, FANCD2, SP1, DCLRE1C, EWSR1, AKT1, MRE11, RBBP8, CHD4, EP300, RASSF1, SMARCC2, TAOK3, ZNF420, RFWD3, BAG6, FUS, HUWE1, NSD2, MDM2, RRM2B, EIF4EBP1, USP28, AATF,
UIMC1, BLM, COP1, ZNF148, ZBTB2, BRCA1, E2F1, TOPBP1, SMAD1, XPA, ATF2, USP10, PRKDC, WRN, NABP2, RAD18, RAD17, AVEN, TDP1, BUB1, TP53BP1, HIF1A, RAD9A, SIAH1, KHSRP,
SLX4, TAOK1, RIF1, EYA3, APLF, DBF4, TRIM28, MDM4
